TG(14:1(9Z)/20:4(8Z,11Z,14Z,17Z)/18:3(6Z,9Z,12Z))
Homo sapiens, Harmonizome dataset HMDB Metabolites of Enzymes

Link: http://www.hmdb.ca/metabolites/HMDB48308
Set type: metabolite
Association: protein-metabolite associations by manual literature curation
Measurement: association by literature curation

Genes (34):
PNLIPRP2 LIPC PNPLA3 MGLL PNLIP APOA4 PLB1 SLC27A1 LIPG CPT1A CPT2 CD36 APOA5 APOC3 DGAT1 MOGAT3 CEL CES1 P4HB DGAT2 PNLIPRP1 MOGAT1 LIPE CETP PNPLA4
LIPF LIPA MOGAT2 APOE CPT1B LPL APOB APOA1 MTTP
